# Mature T ALL

Organism: Homo sapiens
Source: DisGeNET, all sources
Class: Neoplastic Process

Score below 0.1, mostly text-mined (6):
- ANPEP (alanyl aminopeptidase, membrane)
- CDKN2A (cyclin dependent kinase inhibitor 2A)
- CDKN2B (cyclin dependent kinase inhibitor 2B)
- IL2 (interleukin 2)
- JAK2 (Janus kinase 2)
- LTB (lymphotoxin beta)

UMLS: C1521897
